dioxygenase activity
Rattus norvegicus, Gene Ontology annotations

Catalysis of the incorporation of both atoms of molecular oxygen (O2) into the substrate.

Identifier: GO:0051213
Parent terms: is a oxidoreductase activity
Child terms with annotated genes: oxidoreductase activity, acting on single donors with incorporation of molecular oxygen, incorporation of two atoms of oxygen (26); 2-oxoglutarate-dependent dioxygenase activity (67); oxidoreductase activity, acting on paired donors, with incorporation or reduction of molecular oxygen, NAD(P)H as one donor, and incorporation of two atoms of oxygen into one donor (2)
Aspect: molecular function
Evidence codes: IEA electronic annotation

Genes annotated directly (1):
- Alkbh3 (alkB homolog 3, alpha-ketoglutarate-dependent dioxygenase): enables, IEA

Further genes annotated to more specific terms (93):
Adi1, Ado, Alkbh1, Alkbh2, Alkbh4, Alkbh5, Alkbh6, Alkbh7, Alkbh8, Alox12, Alox12b, Alox12e, Alox15, Alox15b, Alox5, Alox5ap, Aloxe3, Asph, Bbox1, Bco1, Bco2, Cdo1, Cygb, Egln1, Egln2,
Egln3, Ethe1, Fto, Gpr162, Haao, Hgd, Hif1an, Hpd, Hpdl, Hr, Hspbap1, Ido1, Ido2, Jmjd4, Jmjd6, Jmjd7, Kdm1a, Kdm2a, Kdm2b, Kdm3a, Kdm3b, Kdm4a, Kdm4b, Kdm4c, Kdm4d,
Kdm5a, Kdm5b, Kdm5c, Kdm5d, Kdm6a, Kdm6b, Kdm7a, Kdm8, Mettl3, Ogfod1, Ogfod2, P3h1, P3h2, P3h3, P4ha1, P4ha2, P4ha3, P4hb, P4htm, Phf2, Phf8, Phyh, Phyhd1, Pir, Plod1,
Plod2, Plod3, Por, Ptgs1, Ptgs2, Rad23a, Rad23b, Riox1, Riox2, Rpe65, Rsbn1, Tdo2, Tet1, Tet2, Tet3, Tmlhe, Tyw5, Uty
